# GO0005149 interleukin 1 receptor binding

Organism: Mus musculus
Source: miEAA, miRWalk GO mature

microRNAs (6):
- mmu-miR-122-5p
- mmu-miR-146a-5p
- mmu-miR-149-5p
- mmu-miR-223-3p
- mmu-miR-301b-3p
- mmu-miR-9-5p
